Transcription factor: Sohlh1 (spermatogenesis and oogenesis specific basic helix-loop-helix 1)
Species: Mus musculus
Database: DoRothEA, low-confidence levels D and E
Confidence scale: A (highest, curated) to E (lowest, predicted from motifs or co-expression)

Confidence E, positive mode of regulation (179):
1700113H08Rik, Abcc12, Adam2, Adam30, Adcyap1, Adrb3, Amer3, Atoh1, Avp, Awat2, Banf2, Barhl2, BC051142, Bcan, Bnip5, Bpifa1, Bpifa3, Bpifa5, Bpifc, C1ql2, Cabs1, Cacng2, Caln1, Camk2b, Cbln2,
Ccdc185, Ccer1, Cckbr, Cdk5r2, Cetn1, Chrm1, Chrna4, CK137956, Ckmt1, Cntn5, Col26a1, Col6a5, Cpn1, Crh, Crhr1, Csn3, Cst9, Cstdc2, Ctxn3, Cylc1, Cylc2, D630023F18Rik, Defb36, Dgkk, Dgkz,
Dll3, Dmrtb1, Dmrtc2, Egr4, Fam163a, Fam25a, Fezf2, Fmr1nb, Fshb, Gabra3, Gabrg2, Garin3, Garin5b, Gh, Gng13, Gpr6, Guca1a, Hand1, Hoxd13, Hs3st4, Hs3st6, Htr2c, Htr5a, Il1f9, Ina,
Insm1, Iqcf1, Kcnj4, Kcnq2, Kcnt1, Krt31, Krt33a, Krt33b, Krt35, Krtap1-5, Krtap3-2, Krtap3-3, Krtap4-7, Krtap5-2, Krtap8-1, Lhx3, Lingo2, Lrfn2, Lrtm2, Marchf11, Marchf4, Mmd2, Mroh2a, Ms4a15, Mt3,
Mt4, Myod1, Nell1, Neurod6, Ngb, Nkx2-2, Nr2e1, Ntsr2, Nxph1, Olfm3, Olig1, Otos, Otx2, Padi3, Pcdh8, Pdcl2, Pdha2, Pdyn, Pglyrp4, Plppr1, Plppr5, Pmch, Pou3f4, Prkcg, Prodh2,
Pth, Ptprn, Ralyl, Rgs7, Rit2, Rlbp1, Rpl10l, Rptn, Semg1, Serpinb12, Shisa8, Six6, Slc17a6, Slc22a6, Slc32a1, Slco1b2, Snph, Sntg1, Sowahb, Spaca1, Spaca7, Spata31d1a, Spata31d1b, Spata31d1c, Spata31d1d,
Spmap2, Spmip9, Sppl2c, Sprr4, Sstr3, Svs3a, Svs3b, Tagln3, Tbata, Tbc1d21, Tcerg1l, Tex55, Tlx1, Tmem145, Tmem235, Tmem270, Tmprss11f, Trim71, Ugt3a1, Ugt3a2, Ulbp1, Umod, Uncx, Vstm2a, Vstm2b,
Wnt7a, Zdhhc22, Zic3, Znrf4
